Organism: Rattus norvegicus
Source: Alliance of Genome Resources disease annotations
Evidence codes: IEA electronic annotation

Associated genes (1):
- Gdf9 (growth differentiation factor 9): implicated via orthology, IEA based on GDF9 (Hsa)

Disease: primary ovarian insufficiency 14
A primary ovarian insufficiency that has material basis in homozygous mutation in the GDF9 gene on chromosome 5q31.
Identifier: DOID:0080871
Synonyms: POF14; premature ovarian failure 14
Parent terms: is a autosomal recessive disease; is a primary ovarian insufficiency
